# neurodevelopmental disorder with speech delay, movement abnormalities, and seizures

Organism: Xenopus tropicalis
Source: Alliance of Genome Resources disease annotations
Evidence codes: IEA electronic annotation

An autosomal dominant intellectual developmental disorder characterized by motor delay with mildly delayed walking, variably impaired intellectual development with poor or absent speech, behavioral abnormalities, early-onset seizures, and movement abnormalities, including tremor, ataxia, and dyskinesias that has material basis in heterozygous mutation in the UNC13A gene on chromosome 19p13.

Associated genes (1):
- unc13a (unc-13 homolog A): implicated via orthology, IEA based on UNC13A (Hsa)

Identifier: DOID:0061253
Parent terms: is a autosomal dominant intellectual developmental disorder
